Streptococcus pyogenes MGAS315: curated Gene Ontology annotations
Source: UniProt-GOA
Evidence codes: EXP inferred from experiment; IMP mutant phenotype; ISS sequence or structural similarity

glycerol metabolic process (biological process, GO:0006071)
- glpK (Glycerol kinase): involved in, ISS

symbiont-induced defense-related programmed cell death (biological process, GO:0034050)
- speB (Streptopain): involved in, ISS

symbiont-mediated disruption of host mitochondrion (biological process, GO:0033659)
- slo (Streptolysin O): involved in, EXP PMID:19001420

symbiont-mediated evasion of host immune response (biological process, GO:0042783)
- speB: involved in, ISS

symbiont-mediated suppression of host autophagy (biological process, GO:0140321)
- speB: involved in, ISS

2-amino-4-hydroxy-6-hydroxymethyldihydropteridine diphosphokinase activity (molecular function, GO:0003848)
- folK (2-amino-4-hydroxy-6-hydroxymethyldihydropteridine pyrophosphokinase): enables, ISS

2-dehydropantoate 2-reductase activity (molecular function, GO:0008677)
- apbA (2-dehydropantoate 2-reductase): enables, ISS

NAD binding (molecular function, GO:0051287)
- gap (Glyceraldehyde-3-phosphate dehydrogenase): enables, ISS
- hasB (UDP-glucose 6-dehydrogenase): enables, ISS

UDP-glucose 6-dehydrogenase activity (molecular function, GO:0003979)
- hasB: enables, ISS

cysteine-type endopeptidase activity (molecular function, GO:0004197)
- speB: enables, ISS

glyceraldehyde-3-phosphate dehydrogenase (NAD+) (phosphorylating) activity (molecular function, GO:0004365)
- gap: enables, ISS

glycerol kinase activity (molecular function, GO:0004370)
- glpK: enables, ISS

guanine phosphoribosyltransferase activity (molecular function, GO:0052657)
- hpt (Hypoxanthine-guanine phosphoribosyltransferase): enables, ISS

hypoxanthine phosphoribosyltransferase activity (molecular function, GO:0004422)
- hpt: enables, ISS

toxin activity (molecular function, GO:0090729)
- speB: enables, IMP PMID:9169486

cytoplasm (cellular component, GO:0005737)
- apbA: located in, ISS

extracellular region (cellular component, GO:0005576)
- speB: located in, EXP PMID:7516997
- slo: located in, ISS

host cell cytoplasm (cellular component, GO:0030430)
- speB: located in, ISS

host cell cytosol (cellular component, GO:0044164)
- speB: is active in, ISS

host cell plasma membrane (cellular component, GO:0020002)
- slo: located in, ISS

host extracellular region (cellular component, GO:0043655)
- speB: located in, EXP PMID:7516997; is active in, ISS

plasma membrane (cellular component, GO:0005886)
- oppF (Oligopeptide transport ATP-binding protein OppF): located in, ISS
